GO term: CCR4-NOT complex binding
Species: Canis lupus familiaris
Database: Gene Ontology annotations
Description: Binding to a CCR4-NOT complex.
Identifier: GO:1905762
Parent terms: is a protein-containing complex binding
Aspect: molecular function
Evidence codes: IBA biological aspect of ancestor; IEA electronic annotation

Genes annotated directly (4):
- RC3H1 (ring finger and CCCH-type domains 1): enables, IEA
- HELZ (helicase with zinc finger): enables, IEA
- GARRE1 (granule associated Rac and RHOG effector 1): enables, IBA; IEA
- MARF1 (meiosis regulator and mRNA stability factor 1): enables, IBA; IEA
